Organism: Aspergillus nidulans FGSC A4
Source: Gene Ontology annotations
Aspect: biological process
Evidence codes: IEA electronic annotation

Genes annotated directly (2):
- qutB: involved in, IEA
- qutE: involved in, IEA

GO term: 3,4-dihydroxybenzoate biosynthetic process
The chemical reactions and pathways resulting in the formation of 3,4-dihydroxybenzoate.
Identifier: GO:0046279
Synonyms: protocatechuate anabolism; protocatechuate biosynthesis; protocatechuate biosynthetic process; protocatechuate formation; protocatechuate synthesis
Parent terms: is a catechol-containing compound biosynthetic process; is a 3,4-dihydroxybenzoate metabolic process; is a monocarboxylic acid biosynthetic process
